Acheta domesticus: curated Gene Ontology annotations
Source: UniProt-GOA
Evidence codes: ISS sequence or structural similarity

mitochondrial inner membrane (cellular component, GO:0005743)
- COII (Cytochrome c oxidase subunit 2): located in, ISS

cytochrome-c oxidase activity (molecular function, GO:0004129)
- COII: enables, ISS
